GlyGen Glycosylated Proteins
Organism: Homo sapiens
Source: Harmonizome
Proteins glycosylated by saccharide ligands from glycosylation site citations

G22388FD: LCAT
G19972YZ: CLU, EPO, ICAM3, ORM2, PTPRC
G20170YB: KLK1
G03216SJ: PSAP
G91028VZ: TIMP1
G64160PL: UMOD
G37570AP: PROC
G40673VG: ACE2
G26759AS: CTSD, FN1, LAMC1, LAMP2, PIGR, UMOD
G68800OF: ITIH4
G40843RG: UMOD
G94141FZ: PLAT
G97183VL: NAGA
G85582CB: ANPEP, IGHA2, IGHG1, IGHM, LAMP1, MET
G24271GS: EGFR
G51114UP: KLK3
G80903UK: MUC1
G39689FZ: CLU, WFDC2
G34499SX: F3
G84811LS: TIMP1
G50143PC: F3
G90352XZ: THPO
G65635AB: EGFR
G77023TY: CD59, UMOD
G90784AP: EPO
G38586WN: TFRC
G78315FS: MUC1, MUC5AC, MUC5B
G94583DZ: ACE2, NCR3LG1
G42493LZ: VTN
G63334FZ: MUC2
